Set: lactic acidosis
Species: Homo sapiens
Database: Harmonizome dataset HPO Gene-Disease Associations
Description: An acquired metabolic disease that has_material_basis_in low pH in body tissues and blood accompanied by the buildup of lactate especially D-lactate. (Human Disease Ontology, DOID_3650)
Link: http://compbio.charite.de/hpoweb/showterm?id=HP:0003128
Set type: phenotype
Association: gene-phenotype associations by mapping disease genes to disease phenotypes
Measurement: association by data aggregation

Genes (110):
- NDUFAF2 (NADH:ubiquinone oxidoreductase complex assembly factor 2)
- COX10 (cytochrome c oxidase assembly factor heme A:farnesyltransferase COX10)
- RMND1 (required for meiotic nuclear division 1 homolog)
- LIAS (lipoic acid synthetase)
- IBA57 (iron-sulfur cluster assembly factor IBA57)
- NDUFA1 (NADH:ubiquinone oxidoreductase subunit A1)
- NDUFB3 (NADH:ubiquinone oxidoreductase subunit B3)
- FBXL4 (F-box and leucine rich repeat protein 4)
- NUBPL (NUBP iron-sulfur cluster assembly factor, mitochondrial)
- COX20 (cytochrome c oxidase assembly factor COX20)
- PCCA (propionyl-CoA carboxylase subunit alpha)
- NDUFV1 (NADH:ubiquinone oxidoreductase core subunit V1)
- TACO1 (translational activator of cytochrome c oxidase I)
- PCCB (propionyl-CoA carboxylase subunit beta)
- NDUFA9 (NADH:ubiquinone oxidoreductase subunit A9)
- TRMU (tRNA mitochondrial 2-thiouridylase)
- SFXN4 (sideroflexin 4)
- LRPPRC (leucine rich pentatricopeptide repeat containing)
- SERAC1 (serine active site containing 1)
- AGK (acylglycerol kinase)
- TUFM (Tu translation elongation factor, mitochondrial)
- ATP5F1E (ATP synthase F1 subunit epsilon)
- NDUFS4 (NADH:ubiquinone oxidoreductase subunit S4)
- SLC25A3 (solute carrier family 25 member 3)
- NDUFA12 (NADH:ubiquinone oxidoreductase subunit A12)
- COQ9 (coenzyme Q9)
- CYC1 (cytochrome c1)
- PUS1 (pseudouridine synthase 1)
- FARS2 (phenylalanyl-tRNA synthetase 2, mitochondrial)
- MRPS16 (mitochondrial ribosomal protein S16)
- TMEM70 (transmembrane protein 70)
- NDUFAF4 (NADH:ubiquinone oxidoreductase complex assembly factor 4)
- DGUOK (deoxyguanosine kinase)
- COQ2 (coenzyme Q2, polyprenyltransferase)
- BCS1L (BCS1 ubiquinol-cytochrome c reductase complex chaperone)
- AARS2 (alanyl-tRNA synthetase 2, mitochondrial)
- NDUFS3 (NADH:ubiquinone oxidoreductase core subunit S3)
- NDUFS7 (NADH:ubiquinone oxidoreductase core subunit S7)
- SLC25A4 (solute carrier family 25 member 4)
- TSFM (Ts translation elongation factor, mitochondrial)
- TK2 (thymidine kinase 2)
- TAFAZZIN (tafazzin, phospholipid-lysophospholipid transacylase)
- PDHB (pyruvate dehydrogenase E1 subunit beta)
- PDHA1 (pyruvate dehydrogenase E1 subunit alpha 1)
- SUCLA2 (succinate-CoA ligase ADP-forming subunit beta)
- NDUFAF3 (NADH:ubiquinone oxidoreductase complex assembly factor 3)
- NDUFAF1 (NADH:ubiquinone oxidoreductase complex assembly factor 1)
- G6PC1 (glucose-6-phosphatase catalytic subunit 1)
- HADHB (hydroxyacyl-CoA dehydrogenase trifunctional multienzyme complex subunit beta)
- NDUFS6 (NADH:ubiquinone oxidoreductase subunit S6)
- ELAC2 (elaC ribonuclease Z 2)
- SLC25A19 (solute carrier family 25 member 19)
- ETHE1 (ETHE1 persulfide dioxygenase)
- OGDH (oxoglutarate dehydrogenase)
- COQ8A (coenzyme Q8A)
- MPV17 (mitochondrial inner membrane protein MPV17)
- NFU1 (NFU1 iron-sulfur cluster scaffold)
- VTI1A (vesicle transport through interaction with t-SNAREs 1A)
- DNM1L (dynamin 1L)
- RRM2B (ribonucleotide reductase regulatory TP53 inducible subunit M2B)
- COX15 (cytochrome c oxidase assembly factor COX15)
- TPK1 (thiamin pyrophosphokinase 1)
- LYRM7 (LYR motif containing 7)
- COX14 (cytochrome c oxidase assembly factor COX14)
- DLD (dihydrolipoamide dehydrogenase)
- SDHAF1 (succinate dehydrogenase complex assembly factor 1)
- SCO2 (synthesis of cytochrome C oxidase 2)
- CA5A (carbonic anhydrase 5A)
- PDHX (pyruvate dehydrogenase complex component X)
- PET100 (PET100 cytochrome c oxidase chaperone)
- BOLA3 (bolA family member 3)
- EARS2 (glutamyl-tRNA synthetase 2, mitochondrial)
- MPC1 (mitochondrial pyruvate carrier 1)
- MLYCD (malonyl-CoA decarboxylase)
- SURF1 (SURF1 cytochrome c oxidase assembly factor)
- NDUFAF6 (NADH:ubiquinone oxidoreductase complex assembly factor 6)
- ACAD9 (acyl-CoA dehydrogenase family member 9)
- HADHA (hydroxyacyl-CoA dehydrogenase trifunctional multienzyme complex subunit alpha)
- HSD17B10 (hydroxysteroid 17-beta dehydrogenase 10)
- ATPAF2 (ATP synthase mitochondrial F1 complex assembly factor 2)
- LYRM4 (LYR motif containing 4)
- NDUFB9 (NADH:ubiquinone oxidoreductase subunit B9)
- FOXRED1 (FAD dependent oxidoreductase domain containing 1)
- SUCLG1 (succinate-CoA ligase GDP/ADP-forming subunit alpha)
- NDUFA2 (NADH:ubiquinone oxidoreductase subunit A2)
- TYMP (thymidine phosphorylase)
- BCKDHA (branched chain keto acid dehydrogenase E1 subunit alpha)
- COA5 (cytochrome c oxidase assembly factor 5)
- NDUFA10 (NADH:ubiquinone oxidoreductase subunit A10)
- NDUFS8 (NADH:ubiquinone oxidoreductase core subunit S8)
- PC (pyruvate carboxylase)
- FASTKD2 (FASTK mitochondrial RNA regulator 2)
- BCKDHB (branched chain keto acid dehydrogenase E1 subunit beta)
- NDUFA11 (NADH:ubiquinone oxidoreductase subunit A11)
- NDUFV2 (NADH:ubiquinone oxidoreductase core subunit V2)
- DBT (dihydrolipoamide branched chain transacylase E2)
- ISCU (iron-sulfur cluster assembly enzyme)
- NDUFAF5 (NADH:ubiquinone oxidoreductase complex assembly factor 5)
- SDHA (succinate dehydrogenase complex flavoprotein subunit A)
- PDP1 (pyruvate dehydrogenase phosphatase catalytic subunit 1)
- ALDOB (aldolase, fructose-bisphosphate B)
- MTO1 (mitochondrial tRNA translation optimization 1)
- COX6B1 (cytochrome c oxidase subunit 6B1)
- PHKG2 (phosphorylase kinase catalytic subunit gamma 2)
- SLC37A4 (solute carrier family 37 member 4)
- YARS2 (tyrosyl-tRNA synthetase 2)
- FH (fumarate hydratase)
- NDUFS2 (NADH:ubiquinone oxidoreductase core subunit S2)
- DLAT (dihydrolipoamide S-acetyltransferase)
- NDUFS1 (NADH:ubiquinone oxidoreductase core subunit S1)
